# Tfcp2 (transcription factor CP2)

Organism: Mus musculus
Source: RegNetwork

Targets (327):
1810062O18Rik, 2900060B14Rik, 3000002C10Rik, 4930572O13Rik, 9430083A17Rik, Actl9, Adra1b, Ankle1, Anxa2, Aoc3, Apbb1, Ar, Arfgef2, Arhgap27, BB283400, Best2, Btbd17, Ca15, Ca9, Cab39, Cacna2d2, Calm3, Capn1, Ccdc180, Ccr10,
Cd151, Cd248, Cdcp2, Cdk8, Cenpk, Cenpv, Cfp, Chac2, Chad, Clip3, Clstn2, Cox8c, Crb3, Crip2, Cryab, Cyb5d1, Cyb5rl, Ddost, Dlg1, Dlgap2, Dmtn, Dnajb2, Doc2g, Eef1d, Efnb2,
Eif4g1, Elf4, Esrrb, Evpl, Ezr, Fam25a, Fblim1, Fbxl17, Fbxl6, Fbxl8, Fgf9, Fkbp2, Flvcr2, Fmnl2, Foxa2, Foxb1, Fxyd2, Fxyd7, Gabrg2, Gata5, Gfer, Gm11762, Gm20337, Gnai3, Got2,
Gramd2b, Grhl3, Gtf3c4, H1f10, H2-Eb2, Hif1a, Hmga2, Hmx1, Hoxa5, Hoxb2, Htra2, Igf1r, Igf2, Igip, Insyn2a, Ints6, Irx3, Kcnj10, Kcnmb1, Klhl20, Kncn, Krt8, Lamtor1, Lctl, Limd2,
Lman2, Lmna, Lmntd2, Lrfn4, Lrp3, Lsm12, Map4k2, Mark2, Mcfd2, Mcmbp, Megf9, Mir100hg, Mir106b, Mir1224, Mir1249, Mir140, Mir144, Mir145b, Mir1950, Mir195a, Mir1965, Mir2136, Mir25, Mir3083, Mir3109,
Mir3969, Mir451a, Mir483, Mir497, Mir5098, Mir5103, Mir5104, Mir5125, Mir5130, Mir5135, Mir599, Mir6240, Mir6338, Mir6377, Mir709, Mir93, Mknk2, mmu-let-7a-1-3p, mmu-let-7a-5p, mmu-let-7d-3p, mmu-let-7d-5p, mmu-let-7f-1-3p, mmu-let-7f-5p, mmu-miR-106b-3p, mmu-miR-106b-5p,
mmu-miR-1224-3p, mmu-miR-1224-5p, mmu-miR-1249-3p, mmu-miR-1249-5p, mmu-miR-133b-3p, mmu-miR-133b-5p, mmu-miR-140-3p, mmu-miR-140-5p, mmu-miR-144-3p, mmu-miR-144-5p, mmu-miR-183-3p, mmu-miR-183-5p, mmu-miR-1957a, mmu-miR-195a-3p, mmu-miR-195a-5p, mmu-miR-1965, mmu-miR-25-3p, mmu-miR-25-5p, mmu-miR-29a-3p, mmu-miR-29a-5p, mmu-miR-29b-1-5p, mmu-miR-29b-3p, mmu-miR-300-3p, mmu-miR-300-5p, mmu-miR-3059-3p,
mmu-miR-3059-5p, mmu-miR-3073b-3p, mmu-miR-3073b-5p, mmu-miR-3083-3p, mmu-miR-3083-5p, mmu-miR-3089-3p, mmu-miR-3089-5p, mmu-miR-3099-3p, mmu-miR-3099-5p, mmu-miR-31-3p, mmu-miR-31-5p, mmu-miR-3107-3p, mmu-miR-3107-5p, mmu-miR-3109-3p, mmu-miR-3109-5p, mmu-miR-320-3p, mmu-miR-320-5p, mmu-miR-34b-3p, mmu-miR-34b-5p, mmu-miR-34c-3p, mmu-miR-34c-5p, mmu-miR-365-1-5p, mmu-miR-365-3p, mmu-miR-376a-3p, mmu-miR-376a-5p,
mmu-miR-376b-3p, mmu-miR-376b-5p, mmu-miR-376c-3p, mmu-miR-376c-5p, mmu-miR-381-3p, mmu-miR-381-5p, mmu-miR-483-3p, mmu-miR-483-5p, mmu-miR-487b-3p, mmu-miR-487b-5p, mmu-miR-497-3p, mmu-miR-497-5p, mmu-miR-539-3p, mmu-miR-539-5p, mmu-miR-6537-3p, mmu-miR-6537-5p, mmu-miR-654-3p, mmu-miR-654-5p, mmu-miR-875-3p, mmu-miR-875-5p, mmu-miR-878-3p, mmu-miR-878-5p, mmu-miR-880-3p, mmu-miR-880-5p, mmu-miR-881-3p,
mmu-miR-881-5p, mmu-miR-93-3p, mmu-miR-93-5p, mmu-miR-96-3p, mmu-miR-96-5p, Mrpl2, Mrpl49, Mrps15, Myadm, Ndor1, Ndufs2, Nectin2, Negr1, Neurl2, Nhs, Npas4, Nr2f1, Nr2f2, Nubp1, Oplah, Or10s1, Or6ae1, Oxct2a, P2rx1, Palm3,
Pax1dt, Pax9, Pcdh7, Pdlim1, Phf7, Pkd2l2, Pmm2, Polk, Ppp4r1l-ps, Prim2, Prkag1, Prm1, Prm2, Psme3, Ptger1, Pusl1, Pwp2, Qki, Rab1b, Rad51b, Rad54l2, Rap2b, Rassf1, Rassf3, Rfx7,
Rgl2, Rgs7bp, Ripply1, Rtkn, Runx1, Rxrg, S100a16, Sall4, Scn5a, Sema3d, Sema6c, Serpinh1, Setd5, Slc35b1, Slc35e1, Slc39a7, Slitrk5, Snord66, Sostdc1, Spata6l, Srr, Stard13, Stxbp6, Sufu, Synj1,
Tacc2, Tbc1d10c, Tcam1, Tenm4, Tfcp2l1, Timm10b, Tmem43, Tmem52, Tmie, Tnks, Tnnt2, Trex2, Trim71, Tuft1, Twist2, Ubxn2a, Ugt1a6b, Unk, Wdr45b, Whr1, Wnt1, Zbtb9, Zdhhc8, Zfp385a, Zfp598,
Zfx, Zmiz1
